renal absorption
Bos taurus, Gene Ontology annotations

A renal system process in which water, ions, glucose and proteins are taken up from the collecting ducts, glomerulus and proximal and distal loops of the nephron. In non-mammalian species, absorption may occur in related structures (e.g. protein absorption is observed in nephrocytes in Drosophila, see PMID:23264686).

Identifier: GO:0070293
Synonyms: nephron absorption; renal reabsorption
Parent terms: is a renal system process
Child terms with annotated genes: renal D-glucose absorption (3); renal sodium ion absorption (10); renal water absorption (3); renal protein absorption (3); renal phosphate ion absorption (1); renal amino acid absorption (1)
Aspect: biological process
Evidence codes: IBA biological aspect of ancestor; IEA electronic annotation; ISS sequence or structural similarity

Genes annotated directly (9):
- CLDN16 (claudin 16): involved in, ISS; IEA
- CLDN19 (claudin 19): involved in, IEA
- CLDN4 (claudin 4): involved in, ISS; IBA
- KCNQ1 (potassium voltage-gated channel subfamily Q member 1): involved in, IEA
- NHERF1 (NHERF family PDZ scaffold protein 1): involved in, ISS; IEA
- PRKACA (protein kinase cAMP-activated catalytic subunit alpha): involved in, IBA; IEA
- PTH (parathyroid hormone): involved in, IBA; IEA
- PTH1R (parathyroid hormone 1 receptor): involved in, ISS; IBA
- TRPV5 (transient receptor potential cation channel subfamily V member 5): involved in, IBA; IEA

Further genes annotated to more specific terms (18):
- A0AAA9TJD5
- AMN (amnion associated transmembrane protein)
- AVPR2 (arginine vasopressin receptor 2)
- E1BHC0
- EDN1 (endothelin 1)
- EDNRA (endothelin receptor type A)
- EDNRB (endothelin receptor type B)
- GH1 (growth hormone 1)
- GSN (gelsolin)
- HAS2 (hyaluronan synthase 2)
- HNF1A (HNF1 homeobox A)
- HYAL2 (hyaluronidase 2)
- KLHL3 (kelch like family member 3)
- OXSR1 (oxidative stress responsive kinase 1)
- SLC5A1 (solute carrier family 5 member 1)
- SLC5A4 (solute carrier family 5 member 4)
- WNK3 (WNK lysine deficient protein kinase 3)
- WNK4 (WNK lysine deficient protein kinase 4)
